Phenotype: sensitive to bisphenol A
Species: Schizosaccharomyces pombe
Database: PomBase single-locus phenotype annotations
Description: A phenotype observed in the vegetative growth phase of the life cycle in which cells show increased sensitivity to bisphenol A. Cells stop growing (and may die) at a concentration of bisphenol A that allows wild type cells to grow.
Identifier: FYPO:0006680
Synonyms: hypersensitive to bisphenol A; sensitive to bisphenol A during vegetative growth; sensitive to BPA
Parent terms: is a increased sensitivity to chemical during vegetative growth

Genes whose perturbation gives this phenotype (280):
- abh1: abh1delta (deletion, competitive growth assay) PMID:30647105
- acs1: acs1delta (deletion, cell growth assay) PMID:30099677
- ada1: ada1delta (deletion, competitive growth assay) PMID:30647105
- aim18: aim18delta (deletion, competitive growth assay) PMID:30647105
- aim19: aim19delta (deletion, competitive growth assay) PMID:30647105
- ala1: ala1delta (deletion, cell growth assay) PMID:30099677
- alg10 (dolichyl-phosphate-glucose--glycolipid alpha-glucosyltransferase Alg10): alg10delta (deletion, competitive growth assay) PMID:30647105
- aly2: aly2delta (deletion, competitive growth assay) PMID:30647105
- amk2: amk2delta (deletion, competitive growth assay) PMID:30647105
- apl1: apl1delta (deletion, competitive growth assay) PMID:30647105
- apt1 (adenine phosphoribosyltransferase): apt1delta (deletion, competitive growth assay) PMID:30647105
- arg4: arg4delta (deletion, competitive growth assay) PMID:30647105
- atf21: atf21delta (deletion, competitive growth assay) PMID:30647105
- atg12: atg12delta (deletion, competitive growth assay) PMID:30647105
- atg14: atg14delta (deletion, competitive growth assay) PMID:30647105
- atg5: atg5delta (deletion, competitive growth assay) PMID:30647105
- atp5: atp5delta (deletion, competitive growth assay) PMID:30647105
- aut12: mon1delta (deletion, competitive growth assay) PMID:30647105
- bro1: bro1delta (deletion, competitive growth assay) PMID:30647105
- byr2: byr2delta (deletion, competitive growth assay) PMID:30647105
- caf5: caf5delta (deletion, competitive growth assay) PMID:30647105
- cbh1: cbh1delta (deletion, competitive growth assay) PMID:30647105
- cce1: cce1delta (deletion, competitive growth assay) PMID:30647105
- cch1: cch1delta (deletion, competitive growth assay) PMID:30647105
- cct4: cct4delta (deletion, cell growth assay) PMID:30099677
- cdk11: cdk11delta (deletion, competitive growth assay) PMID:30647105
- cfh1: cfh1delta (deletion, competitive growth assay) PMID:30647105
- cgs1: cgs1delta (deletion, competitive growth assay) PMID:30647105
- cig2: cig2delta (deletion, competitive growth assay) PMID:30647105
- cmr2: cmr2delta (deletion, competitive growth assay) PMID:30647105
- cut8: cut8delta (deletion, cell growth assay) PMID:30099677
- cut9: cut9delta (deletion, competitive growth assay) PMID:30647105
- cwf28 (splicing factor Cwf28): cwf28delta (deletion, cell growth assay) PMID:30099677
- cxr1: cxr1delta (deletion, competitive growth assay) PMID:30647105
- cym1: cym1delta (deletion, cell growth assay) PMID:30099677
- cyp4: cyp4delta (deletion, competitive growth assay) PMID:30647105
- cyp8: cyp8delta (deletion, competitive growth assay) PMID:30647105
- dbl2: dbl2delta (deletion, competitive growth assay) PMID:30647105
- dbp2: dbp2delta (deletion, cell growth assay) PMID:30099677
- dga1: dga1delta (deletion, competitive growth assay) PMID:30647105
- did4: did4delta (deletion, competitive growth assay) PMID:30647105
- dmc1: dmc1delta (deletion, competitive growth assay) PMID:30647105
- dnf2: dnf2delta (deletion, competitive growth assay) PMID:30647105
- duc1: duc1delta (deletion, competitive growth assay) PMID:30647105
- duc2: duc2delta (deletion, competitive growth assay) PMID:30647105
- edc3: edc3delta (deletion, competitive growth assay) PMID:30647105
- efm6: efm6delta (deletion, competitive growth assay) PMID:30647105
- emp24: emp24delta (deletion, competitive growth assay) PMID:30647105
- eng2: eng2delta (deletion, competitive growth assay) PMID:30647105
- erg28: erg28delta (deletion, competitive growth assay) PMID:30647105
- erv14: erv14delta (deletion, competitive growth assay) PMID:30647105
- exg1: exg1delta (deletion, competitive growth assay) PMID:30647105
- exo1: exo1delta (deletion, competitive growth assay) PMID:30647105
- fma1: fma1delta (deletion, competitive growth assay) PMID:30647105
- fml1: fml1delta (deletion, competitive growth assay) PMID:30647105
- fzr2: fzr2delta (deletion, competitive growth assay) PMID:30647105
- gcs2: gcs2delta (deletion, competitive growth assay) PMID:30647105
- gid4: gid4delta (deletion, competitive growth assay) PMID:30647105
- gls2 (glucan 1,3-alpha-glucosidase Gls2): gls2delta (deletion, competitive growth assay) PMID:30647105
- gpa2: gpa2delta (deletion, competitive growth assay) PMID:30647105
- gpd3: gpd3delta (deletion, competitive growth assay) PMID:30647105
- gpi13 (pig-O family ethanolamine phosphate transferase): gpi13delta (deletion, competitive growth assay) PMID:30647105
- gpt1 (UDP-glucose--glycoprotein glucosyltransferase Gpt1): gpt1delta (deletion, competitive growth assay) PMID:30647105
- hht1: hht1delta (deletion, competitive growth assay) PMID:30647105
- hif2: hif2delta (deletion, competitive growth assay) PMID:30647105
- hip4: hip4delta (deletion, competitive growth assay) PMID:30647105
- hos2 (class 1 histone deacetylase Hos2): hos2delta (deletion, competitive growth assay) PMID:30647105
- hrd3: hrd3delta (deletion, competitive growth assay) PMID:30647105
- hrd302: hrd302delta (deletion, competitive growth assay) PMID:30647105
- hrk1: hrk1delta (deletion, competitive growth assay) PMID:30647105
- hsp16: hsp16delta (deletion, competitive growth assay) PMID:30647105
- hsp9: hsp9delta (deletion, competitive growth assay) PMID:30647105
- iba57: iba57delta (deletion, cell growth assay) PMID:30099677
- imt3: imt3delta (deletion, competitive growth assay) PMID:30647105
- irc6: irc6delta (deletion, competitive growth assay) PMID:30647105
- ire1: ire1delta (deletion, competitive growth assay) PMID:30647105
- isp6: isp6delta (deletion, competitive growth assay) PMID:30647105
- isu1: isu1delta (deletion, competitive growth assay) PMID:30647105
- ivn1: ivn1delta (deletion, competitive growth assay) PMID:30647105
- jmj4: jmj4delta (deletion, competitive growth assay) PMID:30647105
- kap123: kap123delta (deletion, competitive growth assay) PMID:30647105
- kap95: kap95delta (deletion, cell growth assay) PMID:30099677
- kei1: kei1delta (deletion, cell growth assay) PMID:30099677
- knk1: knk1delta (deletion, competitive growth assay) PMID:30647105
- lam2: lam2delta (deletion, competitive growth assay) PMID:30647105
- lcp1: lcp1delta (deletion, competitive growth assay) PMID:30647105
- lkh1: lkh1delta (deletion, competitive growth assay) PMID:30647105
- lub1: lub1delta (deletion, competitive growth assay) PMID:30647105
- lyr3: lyr3delta (deletion, competitive growth assay) PMID:30647105
- mad1: mad1delta (deletion, competitive growth assay) PMID:30647105
- mbx1: mbx1delta (deletion, competitive growth assay) PMID:30647105
- mcl1: mcl1delta (deletion, competitive growth assay) PMID:30647105
- mcs2: mcs2delta (deletion, competitive growth assay) PMID:30647105
- mde3: mde3delta (deletion, competitive growth assay) PMID:30647105
- mei2: mei2delta (deletion, competitive growth assay) PMID:30647105
- meu10: meu10delta (deletion, competitive growth assay) PMID:30647105
- meu29: meu29delta (deletion, competitive growth assay) PMID:30647105
- mga2: mga2delta (deletion, competitive growth assay) PMID:30647105
- mkt1: mkt1delta (deletion, competitive growth assay) PMID:30647105
- mlh1: mlh1delta (deletion, competitive growth assay) PMID:30647105
- mpa1: mpa1delta (deletion, competitive growth assay) PMID:30647105
- mph1: mph1delta (deletion, competitive growth assay) PMID:30647105
- mrp21: mrp21delta (deletion, cell growth assay) PMID:30099677
- mrpl39: mrpl39delta (deletion, competitive growth assay) PMID:30647105
- mrpl8: mrpl8delta (deletion, cell growth assay) PMID:30099677
- mrps18: mrps18delta (deletion, cell growth assay) PMID:30099677
- msh3: msh3delta (deletion, competitive growth assay) PMID:30647105
- msh6 (DNA mismatch repair protein): msh6delta (deletion, competitive growth assay) PMID:30647105
- msn5: msn5delta (deletion, competitive growth assay) PMID:30647105
- mta1: mta1delta (deletion, competitive growth assay) PMID:30647105
- mtd1: mtd1delta (deletion, competitive growth assay) PMID:30647105
- mtx2: mtx2delta (deletion, competitive growth assay) PMID:30647105
- mug14: mug14delta (deletion, competitive growth assay) PMID:30647105
- myh1: myh1delta (deletion, competitive growth assay) PMID:30647105
- nem2: nem2delta (deletion, competitive growth assay) PMID:30647105
- nep1: nep1delta (deletion, competitive growth assay) PMID:30647105
- nif1: nif1delta (deletion, competitive growth assay) PMID:30647105
- nop10: nop10delta (deletion, cell growth assay) PMID:30099677
- nop52: nop52delta (deletion, competitive growth assay) PMID:30647105
- not3: not3delta (deletion, competitive growth assay) PMID:30647105
- nrf1: vtc1delta (deletion, competitive growth assay) PMID:30647105
- nup124: nup124delta (deletion, competitive growth assay) PMID:30647105
- nup131: nup131delta (deletion, competitive growth assay) PMID:30647105
- nup97: nup97delta (deletion, competitive growth assay) PMID:30647105
- omh1 (Golgi alpha-1,2-mannosyltransferase Omh1): omh1delta (deletion, competitive growth assay) PMID:30647105
- osh42: osh42delta (deletion, competitive growth assay) PMID:30647105
- pab1: pab1delta (deletion, competitive growth assay) PMID:30647105
- pal1: pal1delta (deletion, competitive growth assay) PMID:30647105
- pby1: pby1delta (deletion, competitive growth assay) PMID:30647105
- pdk1: pdk1delta (deletion, competitive growth assay) PMID:30647105
- pdr16: pdr16delta (deletion, competitive growth assay) PMID:30647105
- pfd3: pfd3delta (deletion, competitive growth assay) PMID:30647105
- phf1: phf1delta (deletion, cell growth assay) PMID:30099677
- pho4: pho4delta (deletion, competitive growth assay) PMID:30647105
- pho84: pho84delta (deletion, competitive growth assay) PMID:30647105
- phx1: phx1delta (deletion, competitive growth assay) PMID:30647105
- pit1: pit1delta (deletion, competitive growth assay) PMID:30647105
- pka1: pka1delta (deletion, competitive growth assay) PMID:30647105
- pkd2: pkd2delta (deletion, cell growth assay) PMID:30099677
- pms1: pms1delta (deletion, competitive growth assay) PMID:30647105
- pol4: pol4delta (deletion, competitive growth assay) PMID:30647105
- ppk29 (Ark1/Prk1 family protein kinase Ppk29): ppk29delta (deletion, competitive growth assay) PMID:30647105
- ppk32: ppk32delta (deletion, competitive growth assay) PMID:30647105
- ppr3 (PPR repeat-containing protein Ppr3): ppr3delta (deletion, competitive growth assay) PMID:30647105
- prt1: prt1delta (deletion, competitive growth assay) PMID:30647105
- pst2: pst2delta (deletion, competitive growth assay) PMID:30647105
- ptc2: ptc2delta (deletion, competitive growth assay) PMID:30647105
- puc1 (G1 cyclin Puc1): puc1delta (deletion, competitive growth assay) PMID:30647105
- puf4: puf4delta (deletion, competitive growth assay) PMID:30647105
- pus4: pus4delta (deletion, competitive growth assay) PMID:30647105
- pvg2: pvg2delta (deletion, competitive growth assay) PMID:30647105
- qcr1: mas1delta (deletion, cell growth assay) PMID:30099677
- rad57: rad57delta (deletion, competitive growth assay) PMID:30647105
- ral2: ral2delta (deletion, competitive growth assay) PMID:30647105
- rap1 (telomere-binding protein Rap1): rap1delta (deletion, competitive growth assay) PMID:30647105
- rav1: rav1delta (deletion, competitive growth assay) PMID:30647105
- rdh54: rdh54delta (deletion, competitive growth assay) PMID:30647105
- rec15: rec15delta (deletion, competitive growth assay) PMID:30647105
- rga2 (putative Rho-type GTPase-activating protein Rga2): rga2delta (deletion, competitive growth assay) PMID:30647105
- rgf3: rgf3delta (deletion, competitive growth assay) PMID:30647105
- rgp1: rgp1delta (deletion, competitive growth assay) PMID:30647105
- rho2: rho2delta (deletion, competitive growth assay) PMID:30647105
- rhp18: rhp18delta (deletion, competitive growth assay) PMID:30647105
- rhp26: rhp26delta (deletion, competitive growth assay) PMID:30647105
- rhp41: rhp41delta (deletion, competitive growth assay) PMID:30647105
- rib3: rib3delta (deletion, cell growth assay) PMID:30099677
- rim1: rim1delta (deletion, cell growth assay) PMID:30099677
- rmn1: rmn1delta (deletion, competitive growth assay) PMID:30647105
- rnp24: rnp24delta (deletion, competitive growth assay) PMID:30647105
- rpl1002: rpl1002delta (deletion, competitive growth assay) PMID:30647105
- rpl1502: rpl1502delta (deletion, competitive growth assay) PMID:30647105
- rpl1601: rpl1601delta (deletion, competitive growth assay) PMID:30647105
- rpl3002: rpl3002delta (deletion, competitive growth assay) PMID:30647105
- rpl3802 (60S ribosomal protein eL38): rpl3802delta (deletion, competitive growth assay) PMID:30647105
- rpl501: rpl501delta (deletion, competitive growth assay) PMID:30647105
- rpl702: rpl702delta (deletion, competitive growth assay) PMID:30647105
- rpp202: rpp202delta (deletion, competitive growth assay) PMID:30647105
- rps1002: rps1002delta (deletion, competitive growth assay) PMID:30647105
- rps1501: rps1501delta (deletion, competitive growth assay) PMID:30647105
- rps601: rps601delta (deletion, competitive growth assay) PMID:30647105
- rps7 (40S ribosomal protein eS7): rps7delta (deletion, cell growth assay) PMID:30099677
- rqc2: rqc2delta (deletion, competitive growth assay) PMID:30647105
- rsa4: rsa4delta (deletion, cell growth assay) PMID:30099677
- rsp1: rsp1delta (deletion, competitive growth assay) PMID:30647105
- rsv2: rsv2delta (deletion, competitive growth assay) PMID:30647105
- rtn1: rtn1delta (deletion, competitive growth assay) PMID:30647105
- saf4: saf4delta (deletion, competitive growth assay) PMID:30647105
- saw1: saw1delta (deletion, competitive growth assay) PMID:30647105
- scd1: scd1delta (deletion, competitive growth assay) PMID:30647105
- sce3: sce3delta (deletion, competitive growth assay) PMID:30647105
- scs7: scs7delta (deletion, competitive growth assay) PMID:30647105
- sea2: sea2delta (deletion, competitive growth assay) PMID:30647105
- sea4: sea4delta (deletion, competitive growth assay) PMID:30647105
- sec67: sec67delta (deletion, competitive growth assay) PMID:30647105
- set1: set1delta (deletion, competitive growth assay) PMID:30647105
- set3: set3delta (deletion, competitive growth assay) PMID:30647105
- sgf73 (SAGA complex deubiquitinating submodule subunit Sgf73): sgf73delta (deletion, competitive growth assay) PMID:30647105
- shm2: shm2delta (deletion, competitive growth assay) PMID:30647105
- shr3: shr3delta (deletion, competitive growth assay) PMID:30647105
- sib2: sib2delta (deletion, competitive growth assay) PMID:30647105
- slr1: slr1delta (deletion, competitive growth assay) PMID:30647105
- snz1: snz1delta (deletion, competitive growth assay) PMID:30647105
- sod2 (manganese superoxide dismutase): sod2delta (deletion, competitive growth assay) PMID:30647105
- spd1 (ribonucleotide reductase (RNR) inhibitor): spd1delta (deletion, competitive growth assay) PMID:30647105
- spf38 (U5 snRNP complex subunit Spf38): spf38delta (deletion, competitive growth assay) PMID:30647105
- spn5: spn5delta (deletion, competitive growth assay) PMID:30647105
- spo4: spo4delta (deletion, competitive growth assay) PMID:30647105
- spo7: spo7delta (deletion, competitive growth assay) PMID:30647105
- spo9: spo9delta (deletion, competitive growth assay) PMID:30647105
- SPOM_SPAC17G6.03: efn3delta (deletion, competitive growth assay) PMID:30647105
- SPOM_SPAC1805.14: SPAC1805.14delta (deletion, competitive growth assay) PMID:30647105
- SPOM_SPAC1805.16C: SPAC1805.16cdelta (deletion, competitive growth assay) PMID:30647105
- SPOM_SPAC186.08C: ldh1delta (deletion, competitive growth assay) PMID:30647105
- SPOM_SPAC1B3.01C: SPAC1B3.01cdelta (deletion, competitive growth assay) PMID:30647105
- SPOM_SPAC23G3.05C: rax1delta (deletion, competitive growth assay) PMID:30647105
- SPOM_SPAC458.02C: SPAC458.02cdelta (deletion, competitive growth assay) PMID:30647105
- SPOM_SPAC4H3.06: rss1delta (deletion, competitive growth assay) PMID:30647105
- SPOM_SPAC8E11.04C: pah1delta (deletion, competitive growth assay) PMID:30647105
- SPOM_SPAC926.02: SPAC926.02delta (deletion, competitive growth assay) PMID:30647105
- SPOM_SPAC977.12: SPAC977.12delta (deletion, competitive growth assay) PMID:30647105
- SPOM_SPAC9E9.17C: SPAC9E9.17cdelta (deletion, competitive growth assay) PMID:30647105
- SPOM_SPAPB24D3.06C (uncharacterized protein): SPAPB24D3.06cdelta (deletion, competitive growth assay) PMID:30647105
- SPOM_SPAPB2B4.06: SPAPB2B4.06delta (deletion, competitive growth assay) PMID:30647105
- SPOM_SPBC106.03: SPBC106.03delta (deletion, competitive growth assay) PMID:30647105
- SPOM_SPBC11C11.01: SPBC11C11.01delta (deletion, competitive growth assay) PMID:30647105
- SPOM_SPBC11C11.06C: mom14delta (deletion, competitive growth assay) PMID:30647105
- SPOM_SPBC1289.14: SPBC1289.14delta (deletion, competitive growth assay) PMID:30647105
- SPOM_SPBC12C2.04: SPBC12C2.04delta (deletion, competitive growth assay) PMID:30647105
- SPOM_SPBC1348.01: SPBC1348.01delta (deletion, competitive growth assay) PMID:30647105
- SPOM_SPBC1348.12: SPBC1348.12delta (deletion, competitive growth assay) PMID:30647105
- SPOM_SPBC1683.12: SPBC1683.12delta (deletion, competitive growth assay) PMID:30647105
- SPOM_SPBC1703.09: SPBC1703.09delta (deletion, competitive growth assay) PMID:30647105
- SPOM_SPBC17A3.06: SPBC17A3.06delta (deletion, competitive growth assay) PMID:30647105
- SPOM_SPBC18H10.09: SPBC18H10.09delta (deletion, competitive growth assay) PMID:30647105
- SPOM_SPBC18H10.18C: SPBC18H10.18cdelta (deletion, competitive growth assay) PMID:30647105
- SPOM_SPBC354.04: SPBC354.04delta (deletion, competitive growth assay) PMID:30647105
- SPOM_SPBC365.16: SPBC365.16delta (deletion, competitive growth assay) PMID:30647105
- SPOM_SPBC409.08: SPBC409.08delta (deletion, competitive growth assay) PMID:30647105
- SPOM_SPBC800.11: SPBC800.11delta (deletion, competitive growth assay) PMID:30647105
- SPOM_SPBC887.17: SPBC887.17delta (deletion, competitive growth assay) PMID:30647105
- SPOM_SPBC8D2.16C: SPBC8D2.16cdelta (deletion, competitive growth assay) PMID:30647105
- SPOM_SPCC1450.12: SPCC1450.12delta (deletion, competitive growth assay) PMID:30647105
- SPOM_SPCC191.10: SPCC191.10delta (deletion, competitive growth assay) PMID:30647105
- SPOM_SPCC24B10.06: SPCC24B10.06delta (deletion, competitive growth assay) PMID:30647105
- SPOM_SPCC4F11.03C: SPCC4F11.03cdelta (deletion, competitive growth assay) PMID:30647105
- SPOM_SPCC622.04: SPCC622.04delta (deletion, competitive growth assay) PMID:30647105
- SPOM_SPCPB1C11.02: SPCPB1C11.02delta (deletion, competitive growth assay) PMID:30647105
- srm1: srm1delta (deletion, competitive growth assay) PMID:30647105
- srs1: srs1delta (deletion, cell growth assay) PMID:30099677
- ssm4: ssm4delta (deletion, competitive growth assay) PMID:30647105
- ssr3: ssr3delta (deletion, competitive growth assay) PMID:30647105
- taf6: taf6delta (deletion, cell growth assay) PMID:30099677
- tel1: tel1delta (deletion, competitive growth assay) PMID:30647105
- tho4: tho4delta (deletion, competitive growth assay) PMID:30647105
- tif213 (translation initiation factor eIF2 gamma subunit tif213): tif213delta (deletion, competitive growth assay) PMID:30647105
- tif222: tif222delta (deletion, cell growth assay) PMID:30099677
- tif224: tif224delta (deletion, cell growth assay) PMID:30099677
- tma23: tma23delta (deletion, competitive growth assay) PMID:30647105
- tpr1 (RNA polymerase II-associated Paf1 complex subunit Tpr1): tpr1delta (deletion, competitive growth assay) PMID:30647105
- trk1: trk1delta (deletion, competitive growth assay) PMID:30647105
- tsc13: tsc13delta (deletion, cell growth assay) PMID:30099677
- ubc16: pex4delta (deletion, competitive growth assay) PMID:30647105
- uds1: uds1delta (deletion, competitive growth assay) PMID:30647105
- ura5: ura5delta (deletion, competitive growth assay) PMID:30647105
- uri1: uri1delta (deletion, competitive growth assay) PMID:30647105
- use1: use1delta (deletion, cell growth assay) PMID:30099677
- utp18: utp18delta (deletion, cell growth assay) PMID:30099677
- vac14: vac14delta (deletion, competitive growth assay) PMID:30647105
- vgl1: vgl1delta (deletion, competitive growth assay) PMID:30647105
- vhc1: vhc1delta (deletion, competitive growth assay) PMID:30647105
- vph2: vph2delta (deletion, competitive growth assay) PMID:30647105
- vps17: vps17delta (deletion, competitive growth assay) PMID:30647105
- vps26: vps26delta (deletion, competitive growth assay) PMID:30647105
- vps38: vps38delta (deletion, competitive growth assay) PMID:30647105
- vps4: vps4delta (deletion, competitive growth assay) PMID:30647105
- vps8: vps8delta (deletion, competitive growth assay) PMID:30647105
- wss2 (ubiquitin/metalloprotease fusion protein): wss2delta (deletion, competitive growth assay) PMID:30647105
- wtf11: wtf11delta (deletion, competitive growth assay) PMID:30647105
- wtf6: wtf6delta (deletion, competitive growth assay) PMID:30647105
- ymr1: ymr1delta (deletion, competitive growth assay) PMID:30647105
